Triamterene Action Pathway
Homo sapiens, SMPDB, Enrichment Map gene sets

Identifier: SMP0000132

Genes (31):
- SLC7A6 (solute carrier family 7 member 6)
- SLC12A3 (solute carrier family 12 member 3)
- SLC14A2 (solute carrier family 14 member 2)
- SLC7A5 (solute carrier family 7 member 5)
- NR3C2 (nuclear receptor subfamily 3 group C member 2)
- SLC12A6 (solute carrier family 12 member 6)
- SLC12A1 (solute carrier family 12 member 1)
- SCNN1D (sodium channel epithelial 1 subunit delta)
- SLC7A8 (solute carrier family 7 member 8)
- SLC7A9 (solute carrier family 7 member 9)
- ATP1B1 (ATPase Na+/K+ transporting subunit beta 1)
- SLC1A1 (solute carrier family 1 member 1)
- CLCNKA (chloride voltage-gated channel Ka)
- ATP1A4 (ATPase Na+/K+ transporting subunit alpha 4)
- SLC22A2 (solute carrier family 22 member 2)
- SLC22A6 (solute carrier family 22 member 6)
- ATP1A1 (ATPase Na+/K+ transporting subunit alpha 1)
- ATP1A2 (ATPase Na+/K+ transporting subunit alpha 2)
- SLC7A7 (solute carrier family 7 member 7)
- FXYD2 (FXYD domain containing ion transport regulator 2)
- SCNN1B (sodium channel epithelial 1 subunit beta)
- ATP1B2 (ATPase Na+/K+ transporting subunit beta 2)
- SLC3A2 (solute carrier family 3 member 2)
- ATP1B3 (ATPase Na+/K+ transporting subunit beta 3)
- ATP1A3 (ATPase Na+/K+ transporting subunit alpha 3)
- ATP1B4 (ATPase Na+/K+ transporting family member beta 4)
- SLC3A1 (solute carrier family 3 member 1)
- SLC38A4 (solute carrier family 38 member 4)
- SLC6A20 (solute carrier family 6 member 20)
- SCNN1A (sodium channel epithelial 1 subunit alpha)
- SCNN1G (sodium channel epithelial 1 subunit gamma)
